PITX2 (paired like homeodomain 2)
Homo sapiens, TransmiR v3, literature

Repressed microRNAs (1):
- hsa-mir-1: PMID 21511879
